Organism: Homo sapiens
Source: Enrichr library MAGMA Drugs and Diseases
Set type: genes mapped to variants associated with a trait
Resource: https://github.com/nybell/drugsets/tree/main/DATA/GENESETS

Genes (9):
- ABCB1 (ATP binding cassette subfamily B member 1)
- SLC22A8 (solute carrier family 22 member 8)
- AR (androgen receptor)
- SLC22A6 (solute carrier family 22 member 6)
- G6PD (glucose-6-phosphate dehydrogenase)
- SLC22A11 (solute carrier family 22 member 11)
- ABCC1 (ATP binding cassette subfamily C member 1 (ABCC1 blood group))
- SLCO1C1 (solute carrier organic anion transporter family member 1C1)
- PANX1 (pannexin 1)

Set: Uricosuric Blocker
